Gene list: F1F0-ATP synthase (EC 3.6.3.14), mitochondrial
Species: Homo sapiens
Database: Harmonizome dataset CORUM Protein Complexes
Link: http://mips.helmholtz-muenchen.de/genre/proj/corum/complexdetails.html?id=563
Set type: protein complex
Association: protein-protein complex associations from curated complexes
Measurement: association by literature curation

Genes (16):
ATP5F1A, ATP5F1B, ATP5F1C, ATP5F1D, ATP5F1E, ATP5IF1, ATP5MC1, ATP5ME, ATP5MF, ATP5MG, ATP5PB, ATP5PD, ATP5PF, ATP5PO, MT-ATP6, MT-ATP8
